congenital myasthenic syndrome 21
Xenopus tropicalis, Alliance of Genome Resources disease annotations

A congenital myasthenic syndrome characterized by autosomal recessive inheritance of hypotonia, apneas, and feeding difficulties that has material basis in homozygous or compound heterozygous mutation in the SLC18A3 gene on chromosome 10q11.

Identifier: DOID:0110672
Synonyms: CMS21; congenital myasthenic syndrome 21, presynaptic; SLC18A3-RELATED CONDITION
Parent terms: is a autosomal recessive disease; is a congenital myasthenic syndrome
Evidence codes: IEA electronic annotation

Associated genes (1):
- slc18a3 (solute carrier family 18 (vesicular acetylcholine transporter), member 3): implicated via orthology, IEA based on SLC18A3 (Hsa)
